Factor: Nfe2l1 (nuclear factor, erythroid derived 2,-like 1)
Species: Mus musculus
Database: ChIP-Atlas target genes
Method: ChIP-seq peaks within 1 kb of the transcription start site, averaged over public experiments; at most 1,000 genes are listed

Genes ranked by mean peak score (621):
Adrm1, Psmd3, Zscan21, Txnrd1, Psmb3, Dynlt1b, Psmd1, Ptges3, Chpf2, Ftl1, Rex1bd, Srsf2, Mfsd11, Psmd7, Tmem41b, Nsfl1c, Srxn1, Psma2, Mrpl32, Prdx1, Vcp, Psma3, Cdc45, Txn1, Atf1,
Tfap4, Keap1, Cox20, Cyp1a1, Psmd14, Psmc4, Aox1, Txnl1, Nqo1, Kmt2d, Psma6, Rad23b, Psmc2, Gclm, Psmd12, Cdc42se1, Psmb6, Ap1g1, Osgin1, Lrp8, Oser1, Zwint, Bcat1, Efemp2, Asmt,
Dysf, Psmd4, Dynlt1f, Dynlt1c, Sod1, Tmc8, Rheb, Cd151, Psma1, Dynlt4, Btbd19, Plaa, Lrrc59, Zfp869, Gabarapl1, Psmb1, Ranbp2, Tmc6, Nploc4, Coasy, Nol3, Psmd11, Fam168a, Cbr3, Fosl1,
Psmc3, Brd2, Psma5, Psmb7, Psmb2, Impact, Sspn, Eif3d, Fmn1, Flywch1, Taldo1, Hsp90ab1, Tsr2, Ankrd55, Ywhag, Gtf3c4, Ddx31, H1f8, Fam219a, Dnai1, Sqstm1, Zfand5, Tbcel, Map2k7, Gsta13,
Psmd6, Lrrc49, Acyp2, Calr3, Srrm2, Clcf1, Atf6b, Taf7, Cltc, Larp4, Ikbkg, Gsta2, Naa25, Fetub, Usp5, Hspe1, Hspd1, Gsta1, Ino80, Akr1b1, Atox1, Zfand2a, Ptpa, Crat, Lpin3,
Numbl, Usp14, Dnmt3l, Psmc6, Faf1, Hspa4, Tmem209, Ssmem1, Pafah2, Psma4, Npcd, Cbx6, AY074887, Zranb2, Gsr, Zfp874b, Psmb5, Abcf3, Smc3, Capn10, Pla2g6, Aspscr1, Ubc, Pomp, Cpsf1,
Smg5, Mcts1, Slc3a2, Rpl5, Anapc1, Ss18l1, Psma7, Ddhd1, G3bp1, Mocos, Mocs1, Nupr1, Zfp790, Rab5if, Nmt1, Naa80, Hyal3, Mlkl, Pafah1b1, Vps37a, Cnot7, Canx, Zc2hc1c, Trim6, Acyp1,
Hdgf, Prcc, Kdm3a, Mdc1, P2rx6, Lrrc74b, Zfp426, Alkbh5, Abhd4, Clca3b, Ndufa5, Asb15, Lsp1, Pcbp1, Tceanc, Mapk9, Cul1, Msantd4, Zwilch, Rpl4, Zfp945, Tedc2, Ogt, Tmt1a, Ttc41,
Hsp90b1, Ncapd2, Mrpl51, Cox8a, Cyp7b1, Ttc28, Ubxn8, Pycr3, Dnajb9, Pkd1, Ubqln1, Dnpep, Psmc5, Or6b2, Ftsj3, Vipas39, Ahsa1, Dzip1l, Immt, Sack1h, Adam1b, Gsta4, Whamm, Smim7, Sirt3,
Psmd13, Rtl8b, Dap, Chd1, Clk3, Zfp638, Eef1a2, Tpp2, Huwe1, Ifi204, Dctn2, Tubb4b, Zfp708, Rps19, Zscan12, Snx10, Ctsd, Slc20a1, Slc25a45, Rnf13, Ly96, Synpo, Hspa9, Ppp1r10, Mrps18b,
Ccdc77, Herpud2, Entpd5, Vdac3, Ppm1f, BC005537, Mpp4, Spata31e2, Birc6, Tor1aip2, Tor1aip1, Zer1, Dock9, Ran, Nmrk2, Nvl, Mllt11, Psmd5, Etfdh, 4930579G24Rik, Hvcn1, Taf5, Ubxn4, Afg2b, Obscn,
Nme1, Zfp931, Nrdc, Clk4, BC049762, Megf8, Trim11, Baz1b, Katnb1, Psmb4, Ing4, Etfrf1, Gaa, Abcb6, Ypel5, Zc3h3, Atosa, Ctdp1, Tbc1d17, Akt1s1, Timm13, Zfp566, Them6, Chordc1, Arid5a,
Traf3, Ptk2, Eif3b, Rpl22, Vat1, Nudt8, 2210418O10Rik, 1110002E22Rik, Srp19, Washc2, Ankle1, Spata45, Ube2v1, Gm14326, Asap1, Oxsm, Igfbp6, Zfp729a, Hnrnpa1, Cbx5, Nt5dc1, Lamc1, Eloc, Gm14295, Zfp445,
Slc7a11, Rtl8a, Ncoa3, Ice1, Cgref1, Aldoa, Rptor, Zrsr2-ps1, Commd1, Pmp22, Zfp771, Xpc, Stk40, Snrnp48, Smim3, Ptprn, Napb, Lsm3, Drc4, Zbtb37, Xpot, Gm14322, Dnajb2, Arl8a, Sfxn4,
Ammecr1l, Gm14325, Tef, Napa, Lin9, Nfe2l2, Usp7, Trmt1, Slc22a4, Serpinb9b, Ppcdc, Commd9, Atad2, Hgs, Arl16, Trex1, Poc5, Nub1, Midn, Gpatch1, Gm4724, Gm2026, Gm2007, Gm14434, Gm14430,
Gm14308, Akap8l, Stx4a, Zfp60, Rpgrip1l, Fto, Ankk1, Rangap1, Klc1, Fbxl19, Atosb, Bpnt2, Tmem39a, Ak1, Ibtk, Ubfd1, Sec16a, Ric8b, Ndufa10, Ears2, Col5a1, Bach1, Snx29, Prune1, Procr,
Mindy1, Anks3, Dnaaf8, Gapdh, Rtn4, Zfp335, Vmp1, Trim16, Rnft1, Ptrh2, Oaf, Dpf2, Fam32a, Sem1, Gm14410, Plec, Clpp, Lars2, Pex12, Bid, Surf6, Sdf2l1, Rbm5, Ptchd4, Or4c52,
Maco1, Diablo, Cspp1, Cops5, Cherp, Zfp112, Gm13287, Gm13285, Slc25a3, Gm13290, Gm13289, Zfr, Blcap, Gm13275, Zkscan8, Ubr2, Sh3tc1, Rit1, Rhbdd3, Rbbp7, Ppp6r1, Med16, Kbtbd7, Hnrnpf, Ewsr1,
D5Ertd579e, C87436, Snrnp70, Mmadhc, Rpl27, Ruvbl1, Agrp, Aebp2, Zfp418, E2f6, Dgat1, Usp27x, Tcta, Smg1, Rnf4, Rhoa, Ppp2ca, Nup93, Rmp64, Mideas, Me1, Luc7l, Leng8, Gprc5a, Gm6710,
Gm14391, Eml6, C1galt1c1, Maff, Zscan25, Zmynd8, Xrcc4, Tmem167, Serpinb9, Rtkn, Rhbdf2, Rbm27, Psph, Pir, Mars1, Gcnt2, Fxr2, Dnlz, Ddx42, Cct6a, Ccdc47, Arhgap32, Gm6712, Hrh1, Glyat,
Cyb5r3, Atp6v1h, Sfxn5, Cnbp, Bet1l, Gm14305, Rpl14, Zfp64, Plscr3, Oxnad1, Nars1, Mrps28, Gm14296, Gbe1, Dph3, Cenpu, Atp5f1d, Adi1, Fh1, Cwf19l2, Prdx3, Clic4, Zfp142, Ythdf2, Vdr,
Ube2l3, Ttbk2, Septin7, Rtca, Rps6, Pacsin2, Nsun3, Lix1l, Irgq, Herc2, Ece2, Dnaja1, Cfap410, Cd1d1, Bcs1l, B230219D22Rik, Gm2004, Smarcad1, Gm38396, Tsacc, Shroom2, Sec14l1, Neo1, Mxd3, Kif1b,
Gramd1b, Fem1b, Cxcl5, Cct3, Als2, Aars1, Sco1, Adprm, Tcte3, Dynlt2a2, Ermardl1, Dynlt2a3, Eif4g2, Tmem140, Sco2, Rplp2, Ptpre, M6pr, Lrrfip2, Kat5, H3c6, Gosr1, Fbxw2, Adprs, 9530068E07Rik,
Stmp1, Ifnz, Dux, Snu13, Vezt, Snx17, Pold2, Metap1d, Fgd6, Eif2b4, Tatdn1, Ndufb9, Tax1bp1, Gm13276, Bltp3b, Rnls, Phf14, Pbrm1, Coxfa4, Map2k2, Gtf2b, Cd300lb, Atad3a, Tmem43, Chchd4,
Gm13279, Gm13278, Rbm14, Gm21992, Clca4b, Syt11, Smo, Scrn3, Cirsr, Atp5mc2, Vars1, Rpl18a, Eif3a, D17H6S56E-5, Ric8a, Cdca3, Rnf113a2, Klhl42, Rpl22l1, Hsf1, Bop1
